Organism: Drosophila melanogaster
Source: FlyBase phenotype annotations (phenotypic class, or the anatomical structure affected)

Genes whose perturbation gives this phenotype (2):
- tkv (thickveins): tkv<8> (embryonic stage) PMID:7720555
- unpg (unplugged): unpg<r37> PMID:8582298; unpg<r1> PMID:8582298; unpg<r225> PMID:8582298

Phenotype: embryonic/larval ganglionic tracheal branch 9
Any embryonic/larval ganglionic tracheal branch (FBbt:00000325) that is part of some tracheal metamere 9 (FBbt:00005034).
Identifier: FBbt:00000335
Synonyms: GB9
Parent terms: is a embryonic/larval ganglionic tracheal branch; part of tracheal metamere 9
